# coumarin metabolic process

Organism: Macaca mulatta
Source: Gene Ontology annotations
Aspect: biological process
Evidence codes: IBA biological aspect of ancestor

The chemical reactions and pathways involving coumarins, compounds derived from the phenylacrylic skeleton of cinnamic acids.

Genes annotated directly: involved in, IBA (4):
A0A5F7ZH34 CYP2A23 CYP2A24 CYP2A29

Identifier: GO:0009804
Synonyms: coumarin metabolism
Parent terms: is a phenylpropanoid metabolic process
